GO term: phosphopantothenoylcysteine decarboxylase activity
Species: Mus musculus
Database: Gene Ontology annotations
Description: Catalysis of the reaction: N-[(R)-4-phosphonatopantothenoyl]-L-cysteinate + H+ = CO2 + pantetheine 4'-phosphate.
Identifier: GO:0004633
Parent terms: is a carboxy-lyase activity
Aspect: molecular function
Evidence codes: IBA biological aspect of ancestor; IEA electronic annotation; ISO sequence orthology; ISS sequence or structural similarity

Genes annotated directly (1):
- Ppcdc (phosphopantothenoylcysteine decarboxylase): enables, IEA; ISS; IBA; ISO; 1 more
